UM-UC-6
Homo sapiens, Enrichr library DepMap CRISPR GeneDependency CellLines 2023

Set type: genes whose CRISPR knockout reduces the fitness of a cancer cell line
Resource: https://depmap.org/

Genes (521):
STARD7, EGLN2, DNLZ, POLG2, TRA2A, CCDC12, SOX4, KPNA2, BRWD1, RGPD4, TMX2, APEX2, TMEM41B, SLC35B2, STAG1, FBXO11, PDE6G, WDR48, HADHA, ANKRD17, TOX4, INPP5K, ANAPC13, SAP130, MAP1LC3B,
CENPO, DPH6, DCPS, HMGXB3, TENT4B, BTAF1, C1D, UBE2Q1, PPM1D, RNF40, ATG9A, COASY, UBE3D, MDM2, LIG1, MARK2, EIF3K, HOXD13, LENG8, PPP2R2A, LCMT1, MED25, SLC25A5, BCAP31, SEMA3F,
GOLGA8M, COMMD3, BRCA1, DROSHA, RAB5C, CYB5R4, GATA3, KRTAP5-1, CNOT2, HNRNPA1L2, SMAD4, RNASEH2C, AHCYL1, VPS52, RBM10, BRAP, RARG, STK40, ITGB1, PI4KB, PTP4A1, CRYGD, BIRC2, MRPS25, ZWILCH,
BPNT1, NUP35, PARP1, SLX4, LLPH, GTSE1, XRCC4, ARHGEF7, CYS1, VPS54, PTK2, UNC45A, ARMC10, PRDM10, HNRNPA1, MATR3, RBM6, LSM12, STEEP1, WAPL, ERAL1, TUBD1, POLE3, VTI1B, DPM3,
JAG1, ZNF687, VTA1, TSEN34, MRPL12, CCND2, HAPLN2, MRPS6, TNNT2, MED7, ARF1, VPS16, PXN, THRAP3, NPEPPS, OR8I2, BRD2, GCN1, GET1, ZMYND8, TRIT1, HSD17B12, CWC25, CAND1, FRG2C,
HSPA14, CCDC93, FUBP1, COG2, MDM4, H3C11, NSUN5, TADA1, UNC50, OR1E2, ANKRD52, PINX1, FOXO3B, CYSRT1, TXNDC9, AQP7, MARCHF6, PSPH, ZW10, PRKRIP1, XRCC1, MT2A, SINHCAF, DIS3L, PSRC1,
CEPT1, XRCC2, ATP1B3, MOGS, FANCF, NAA35, HLA-C, KRTAP10-9, TPRKB, GUCA2A, PTTG1, FOXK1, VCPIP1, IDH3A, PIGO, WARS2, SUPT3H, TKT, ACD, CIMAP3, MTA2, IGLON5, NFE2L3, FARS2, EAF1,
RPRD1B, PGLS, TACC3, SPCS1, AIFM1, SYNCRIP, SHLD2, UTP14A, MYBL2, UBA6, ITGA3, MIPEP, COG6, ADSS2, FAAP100, COMMD8, SNRNP48, PIGH, TEDC2, OR1D5, GNL1, KIF15, SLC3A2, IFITM2, GATAD2A,
SLMAP, RALA, PUM3, POLQ, CCDC137, CEBPG, FOXC2, ICE2, FANCI, BOD1L1, PHGDH, COMMD4, ZNF273, SET, RAB6A, PRR30, LUC7L2, EDC4, DICER1, H3C3, RMI2, RANBP1, POLR1G, SREBF1, EPC1,
PARN, PDCD5, RBIS, ZNF91, ANKRD49, GSK3A, ATP5MC2, NME2, CDK6, DPH1, KIF2C, BAP1, COP1, RB1CC1, RNASEH2A, HEMK2, SELENOI, AP3S1, DDX1, MRE11, H2BC3, WASHC3, HSD17B10, TGFBR2, CEP44,
TEDC1, NXT1, TBL1XR1, SLC25A37, TIPARP, RNF168, CCNT1, SLC25A28, HCN2, FBXL18, EIF4H, SPATA31A7, AASDHPPT, DSCC1, KLHDC8A, CHTF18, USP1, NCOA4, VPS45, BARD1, TNS3, USE1, KIF18B, MCMBP, NFRKB,
SNAI2, KMT2B, SP2, ATP2B1, PYM1, SREK1, ZRANB2, AURKAIP1, RAB10, PPIH, MXRA7, ENO1, CD2BP2, G6PD, POLG, PDPR, CTDNEP1, MED24, TRIM28, ADRM1, OXSM, SGCE, EPC2, PARS2, VPS39,
NF1, CIP2A, CIRSR, HSF1, CYB5B, RAB35, MRPL28, ADAT2, SEPSECS, PIGC, POLE4, PIK3R4, HNRNPA2B1, GON4L, QRSL1, RPP25L, BRCA2, THOC6, GOSR1, GET4, EARS2, GPATCH1, H2AC8, KATNB1, NUTM2A,
RANBP3, WRN, MED16, EEFSEC, RABL2A, CXCL1, RAB18, FIS1, PSMG1, MZT2B, ZFR, PIGL, TEAD1, RAB1A, ZNF236, FEM1A, NSMCE4A, OR4C46, APC, RXRA, TRIP13, FANCM, NARS2, GNG5, YTHDF2,
RPUSD4, PIF1, UBE2V1, TAF13, DPH5, C3orf38, CEP43, ELOF1, SCYL1, BRAT1, MDC1, THAP5, SRRD, CTRB2, CDIN1, ADAT3, PTBP1, BLM, SULT1A1, MBTPS2, TADA3, TIPRL, DPH2, SEPHS1, TADA2A,
NASP, E2F3, MRPL54, LSM14A, CERS2, YAP1, PRKCSH, MDK, RAD51B, PAK2, APH1A, SAMD4B, NDE1, NACA2, PPME1, PTAR1, HAPSTR1, GGTLC1, TWNK, MCTS1, PAGR1, TNFRSF8, TSC22D2, SLC39A14, POU2F1,
FRG2B, TRMT61A, C18ORF21, TUBE1, NFATC2IP, MSL1, PTDSS1, LRRC37A2, SKIC2, MRPS35, VEZT, RNF31, TCEA1, NSUN4, SLC2A1, TSC1, MRPS9, NCKAP1, H2AC7, ARMH3, GFM1, CCDC22, ORC3, RHPN1, TNRC18,
YEATS2, TP63, RTTN, C17orf58, LIG4, CEMIP2, RBM18, POM121, IPO5, ZNF593, ANKRD11, AKIRIN1, CARM1, PIK3CA, TUFM, CAMLG, ILK, NAF1, CCDC43, SFTA2, LCE1B, QRICH1, HK2, RBSN, ZNG1A,
PSAT1, COMMD2, CHTF8, KDM8, EIF2AK4, FLII, PNKP, DDA1, FAM117A, ZFP36L2, CNN2, IST1, DSTN, ARID2, TSC2, TGFBR1, UBE2S, GATB, TFAP4, LCE3A, ARMC5, DRAP1, MED19, DDX31, RRP36,
HMGN1, TXNRD1, MKI67, CA5A, AARS2, PEF1, RCC1L, CNOT9, SLC25A38, EFR3A, RAB7A, WDR73, DNAJC21, STX4, ZNF638, FAM50A, MYL6, KNTC1, PPM1G, ATRX, TBC1D31, WAC, PDCL3, TEN1, OLA1,
PSME1, SOX9, CENPP, KEAP1, DPY30, DET1, H2AC25, HDGFL2, FANCD2, MIX23, RRAGA, ZNF468, FERMT1, NRBF2, C9orf78, VMA21, TRAF2, MRPL23, FBXW7, MRPL50, PHF12
